Organism: Mus musculus
Source: Gene Ontology annotations
Aspect: biological process
Evidence codes: IBA biological aspect of ancestor

Genes annotated directly (1):
- Gars1 (glycyl-tRNA synthetase 1): involved in, IBA

GO term: mitochondrial glycyl-tRNA aminoacylation
The process of coupling glycine to glycyl-tRNA in a mitochondrion, catalyzed by glycyl-tRNA synthetase. In tRNA aminoacylation, the amino acid is first activated by linkage to AMP and then transferred to either the 2'- or the 3'-hydroxyl group of the 3'-adenosine residue of the tRNA.
Identifier: GO:0070150
Parent terms: is a glycyl-tRNA aminoacylation; is a tRNA aminoacylation for mitochondrial protein translation
